GO term: isoleucine transmembrane transport
Species: Candida parapsilosis CDC317
Database: Gene Ontology annotations
Description: The directed movement of isoleucine across a membrane by means of some agent such as a transporter or a pore.
Identifier: GO:1903714
Parent terms: is a amino acid transmembrane transport; is a isoleucine transport; is a carboxylic acid transmembrane transport
Aspect: biological process
Evidence codes: IEA electronic annotation

Genes annotated directly (1):
- CPAR2_403640 (uncharacterized protein): acts upstream of or within, IEA
